Wnt Signaling Pathway and Pluripotency(Mus musculus)
Mus musculus (genes given as human orthologs), Harmonizome dataset WikiPathways Pathways 2014

Link: http://www.wikipathways.org/instance/WP723_r80030
Set type: pathway

Genes (93):
- APC (APC regulator of Wnt signaling pathway)
- AXIN1 (axin 1)
- AXIN2 (axin 2)
- CCND1 (cyclin D1)
- CCND2 (cyclin D2)
- CCND3 (cyclin D3)
- CD44 (CD44 molecule (IN blood group))
- CREBBP (CREB binding lysine acetyltransferase)
- CSNK1E (casein kinase 1 epsilon)
- CTBP1 (C-terminal binding protein 1)
- CTBP2 (C-terminal binding protein 2)
- CTNNB1 (catenin beta 1)
- CTNND1 (catenin delta 1)
- DVL1 (dishevelled segment polarity protein 1)
- DVL2 (dishevelled segment polarity protein 2)
- DVL3 (dishevelled segment polarity protein 3)
- EP300 (EP300 lysine acetyltransferase)
- FBXW2 (F-box and WD repeat domain containing 2)
- FOSL1 (FOS like 1, AP-1 transcription factor subunit)
- FOXD3 (forkhead box D3)
- FZD1 (frizzled class receptor 1)
- FZD2 (frizzled class receptor 2)
- FZD3 (frizzled class receptor 3)
- FZD4 (frizzled class receptor 4)
- FZD5 (frizzled class receptor 5)
- FZD6 (frizzled class receptor 6)
- FZD7 (frizzled class receptor 7)
- FZD8 (frizzled class receptor 8)
- FZD9 (frizzled class receptor 9)
- GSK3B (glycogen synthase kinase 3 beta)
- HNF1A (HNF1 homeobox A)
- HNF1B (HNF1 homeobox B)
- JUN (Jun proto-oncogene, AP-1 transcription factor subunit)
- LDLR (low density lipoprotein receptor)
- LEF1 (lymphoid enhancer binding factor 1)
- LRP5 (LDL receptor related protein 5)
- LRP6 (LDL receptor related protein 6)
- MAPK10 (mitogen-activated protein kinase 10)
- MAPK9 (mitogen-activated protein kinase 9)
- MMP7 (matrix metallopeptidase 7)
- MYC (MYC proto-oncogene, bHLH transcription factor)
- NANOG (Nanog homeobox)
- NFYA (nuclear transcription factor Y subunit alpha)
- NKD1 (NKD inhibitor of Wnt signaling pathway 1)
- NKD2 (NKD inhibitor of Wnt signaling pathway 2)
- NLK (nemo like kinase)
- PAFAH1B1 (platelet activating factor acetylhydrolase 1b regulatory subunit 1)
- PLAU (plasminogen activator, urokinase)
- POU5F1 (POU class 5 homeobox 1)
- PPARD (peroxisome proliferator activated receptor delta)
- PPM1J (protein phosphatase, Mg2+/Mn2+ dependent 1J)
- PPP2CA (protein phosphatase 2 catalytic subunit alpha)
- PPP2CB (protein phosphatase 2 catalytic subunit beta)
- PPP2R1A (protein phosphatase 2 scaffold subunit Aalpha)
- PPP2R1B (protein phosphatase 2 scaffold subunit Abeta)
- PPP2R2A (protein phosphatase 2 regulatory subunit Balpha)
- PPP2R2B (protein phosphatase 2 regulatory subunit Bbeta)
- PPP2R2C (protein phosphatase 2 regulatory subunit Bgamma)
- PPP2R2D (protein phosphatase 2 regulatory subunit Bdelta)
- PPP2R5E (protein phosphatase 2 regulatory subunit B'epsilon)
- PRKCA (protein kinase C alpha)
- PRKCB (protein kinase C beta)
- PRKCD (protein kinase C delta)
- PRKCE (protein kinase C epsilon)
- PRKCG (protein kinase C gamma)
- PRKCH (protein kinase C eta)
- PRKCI (protein kinase C iota)
- PRKCQ (protein kinase C theta)
- PRKCZ (protein kinase C zeta)
- PRKD1 (protein kinase D1)
- PTPA (protein phosphatase 2 phosphatase activator)
- RACGAP1 (Rac GTPase activating protein 1)
- RHOA (ras homolog family member A)
- SOX2 (SRY-box transcription factor 2)
- TCF4 (transcription factor 4)
- TCF7L1 (transcription factor 7 like 1)
- WNT1 (Wnt family member 1)
- WNT10A (Wnt family member 10A)
- WNT10B (Wnt family member 10B)
- WNT11 (Wnt family member 11)
- WNT16 (Wnt family member 16)
- WNT2 (Wnt family member 2)
- WNT2B (Wnt family member 2B)
- WNT3 (Wnt family member 3)
- WNT3A (Wnt family member 3A)
- WNT4 (Wnt family member 4)
- WNT5A (Wnt family member 5A)
- WNT5B (Wnt family member 5B)
- WNT6 (Wnt family member 6)
- WNT7A (Wnt family member 7A)
- WNT7B (Wnt family member 7B)
- WNT9B (Wnt family member 9B)
- ZBTB33 (zinc finger and BTB domain containing 33)
